# CLARITHROMYCIN

Organism: Homo sapiens
Source: Harmonizome dataset DGIdb Drug Targets 2026
Set type: drug
Association: protein-drug associations by data aggregation and curation
Measurement: association by data aggregation

The 6-O-methyl ether of erythromycin A, clarithromycin is a macrolide antibiotic used in the treatment of respiratory-tract, skin and soft-tissue infections. It is also used to eradicate Helicobacter pylori in the treatment of peptic ulcer disease. It prevents bacteria from growing by interfering with their protein synthesis. (Chemical Entities of Biological Interest Ontology, CHEBI_3732)

Genes (18):
- ITGAM (integrin subunit alpha M)
- CYP3A4 (cytochrome P450 family 3 subfamily A member 4)
- KCNE2 (potassium voltage-gated channel subfamily E regulatory subunit 2)
- KCNE1 (potassium voltage-gated channel subfamily E regulatory subunit 1)
- IL10 (interleukin 10)
- F2RL1 (F2R like trypsin receptor 1)
- XDH (xanthine dehydrogenase)
- NOS1 (nitric oxide synthase 1)
- CXCL8 (C-X-C motif chemokine ligand 8)
- MRPL36 (mitochondrial ribosomal protein L36)
- RPSA (ribosomal protein SA)
- ABCB1 (ATP binding cassette subfamily B member 1)
- KCNH2 (potassium voltage-gated channel subfamily H member 2)
- CYP2C9 (cytochrome P450 family 2 subfamily C member 9)
- CYP2C19 (cytochrome P450 family 2 subfamily C member 19)
- VDR (vitamin D receptor)
- CYP1A2 (cytochrome P450 family 1 subfamily A member 2)
- CYP2D6 (cytochrome P450 family 2 subfamily D member 6 (gene/pseudogene))

Link: https://dgidb.org/results?searchType=drug&searchTerms=CLARITHROMYCIN
